# mmu04114 Oocyte meiosis

Organism: Mus musculus
Source: miEAA, miRWalk Pathways mature

microRNAs (40):
mmu-miR-1a-3p mmu-miR-30e-5p mmu-miR-340-5p mmu-miR-541-5p mmu-miR-219a-5p mmu-miR-449a-5p mmu-miR-190a-5p mmu-miR-142a-3p mmu-miR-148a-3p mmu-miR-152-3p mmu-miR-145a-5p mmu-miR-301b-3p mmu-miR-122-5p mmu-miR-297a-5p mmu-miR-149-5p mmu-miR-34b-5p mmu-miR-758-3p mmu-miR-133a-3p mmu-miR-16-5p mmu-miR-26a-5p mmu-miR-223-3p mmu-miR-425-5p mmu-miR-7b-5p mmu-miR-148b-3p mmu-let-7b-5p
mmu-miR-181a-5p mmu-miR-124-3p mmu-miR-15a-5p mmu-miR-324-3p mmu-miR-140-5p mmu-miR-362-5p mmu-miR-17-5p mmu-miR-103-3p mmu-miR-9-5p mmu-miR-24-3p mmu-miR-503-5p mmu-miR-22-3p mmu-miR-19b-3p mmu-miR-126a-3p mmu-miR-136-5p
